Module: M14.52
Species: Homo sapiens
Database: BloodGen3 blood transcription modules
Module aggregate: A3
Method: co-expression across 16 blood transcriptome conditions

Genes (17):
- CAPN12 (calpain 12)
- DNM1L (dynamin 1L)
- DYRK2 (dual specificity tyrosine phosphorylation regulated kinase 2)
- FAM107B (family with sequence similarity 107 member B)
- LOC650737
- PCSK5 (proprotein convertase subtilisin/kexin type 5)
- PHACTR2 (phosphatase and actin regulator 2)
- RABGAP1 (RAB GTPase activating protein 1)
- RECQL (RecQ like helicase)
- RINL (Ras and Rab interactor like)
- RPAP2 (RNA polymerase II associated protein 2)
- RSPRY1 (ring finger and SPRY domain containing 1)
- SRFBP1 (serum response factor binding protein 1)
- TM7SF3 (transmembrane 7 superfamily member 3)
- UPF3A (UPF3A regulator of nonsense mediated mRNA decay)
- USP14 (ubiquitin specific peptidase 14)
- ZNF562 (zinc finger protein 562)
